Set: Serous Surface Papillary Carcinoma
Species: Homo sapiens
Database: Harmonizome dataset DisGeNET Gene-Disease Associations
Link: https://www.disgenet.org/browser/0/1/0/C0334361
Set type: disease
Association: gene-disease associations curated from genetic association studies
Measurement: genetic association by data aggregation from genome-wide association and other genetic association studies

Genes (14):
CEACAM3 EHF IMP3 ESR1 CLDN4 DES PSG2 CEACAM5 PAX8 PRAME CEACAM7 CALB2 THBD MCAM
